# type 4 melanocortin receptor binding

Organism: Homo sapiens
Source: Gene Ontology annotations
Aspect: molecular function
Evidence codes: IBA biological aspect of ancestor; IEA electronic annotation; IPI physical interaction

Binding to a type 4 melanocortin receptor.

Genes annotated directly (4):
- MRAP (melanocortin 2 receptor accessory protein): enables, IPI with MC4R PMID:19329486; IBA
- POMC (proopiomelanocortin): enables, IPI with MC4R PMID:19743876
- MRAP2 (melanocortin 2 receptor accessory protein 2): enables, IPI with MC4R PMID:19329486; IBA; IEA
- ASIP (agouti signaling protein): enables, IEA

Identifier: GO:0031782
Parent terms: is a melanocortin receptor binding
